MKNK1 (MAPK interacting serine/threonine kinase 1)
Homo sapiens, KEA3, Cheng.KSIN library

Content: kinase-substrate interactions compiled by Cheng and colleagues

Substrates (13):
- HLCS (holocarboxylase synthetase)
- EIF4B (eukaryotic translation initiation factor 4B)
- UHMK1 (U2AF homology motif kinase 1)
- MTA1 (metastasis associated 1)
- EIF4A2 (eukaryotic translation initiation factor 4A2)
- SFPQ (splicing factor proline and glutamine rich)
- EIF4E (eukaryotic translation initiation factor 4E)
- GEMIN7 (gem nuclear organelle associated protein 7)
- SPRY2 (sprouty RTK signaling antagonist 2)
- HNRNPA1 (heterogeneous nuclear ribonucleoprotein A1)
- NFATC4 (nuclear factor of activated T cells 4)
- MLX (MAX dimerization protein MLX)
- OTUD7B (OTU deubiquitinase 7B)
